GO term: U2-type catalytic step 2 spliceosome
Species: Danio rerio
Database: Gene Ontology annotations
Description: A spliceosomal complex that contains the U2, U5 and U6 snRNPs bound to a splicing intermediate in which the first catalytic cleavage of the 5' splice site has occurred. The precise subunit composition differs significantly from that of the catalytic step 1, or activated, spliceosome, and includes many proteins in addition to those found in the U2, U5 and U6 snRNPs.
Identifier: GO:0071007
Synonyms: major catalytic step 2 spliceosome
Parent terms: is a U2-type spliceosomal complex; is a catalytic step 2 spliceosome
Aspect: cellular component
Evidence codes: IBA biological aspect of ancestor; ISS sequence or structural similarity

Genes annotated directly (2):
- crnkl1 (crooked neck pre-mRNA splicing factor 1): part of, IBA
- rbm22 (RNA binding motif protein 22): part of, IBA

Genes annotated directly: part of, ISS (5):
bcas2, cwc15, cwc22, snrpe, syf2
